Ddx58 (RNA sensor RIG-I)
Mus musculus, TFLink, small-scale evidence

Targets (1):
- Ifnb1 (interferon beta 1, fibroblast): inferred by curator [TRRUST]; PMID 29087512, 19108859
